GO term: phagolysosome assembly
Species: Mus musculus
Database: Gene Ontology annotations
Description: The process that results in the fusion of a phagosome, a vesicle formed by phagocytosis, with a lysosome.
Identifier: GO:0001845
Parent terms: is a lysosome organization; is a vesicle organization; is a organelle assembly; part of phagocytosis; part of phagosome maturation
Child terms with annotated genes: phagosome-lysosome fusion (12); phagolysosome assembly involved in apoptotic cell clearance (1)
Aspect: biological process
Evidence codes: IBA biological aspect of ancestor; IEA electronic annotation; IMP mutant phenotype; ISO sequence orthology

Genes annotated directly (5):
- Coro1a (coronin, actin binding protein 1A): involved in, IEA; ISO
- Myo7a (myosin VIIA): acts upstream of or within, IMP PMID:12743369
- P2rx7 (purinergic receptor P2X, ligand-gated ion channel, 7): acts upstream of or within, IMP (occurs in macrophage) PMID:11544318
- Rab14 (RAB14, member RAS oncogene family): involved in, IBA
- Srpx (sushi-repeat-containing protein): acts upstream of or within, IMP PMID:19368996 | involved in, IBA

Further genes annotated to more specific terms (12):
- Arl8b (ADP-ribosylation factor-like 8B)
- Cln3 (CLN3 lysosomal/endosomal transmembrane protein, battenin)
- Pikfyve (phosphoinositide kinase, FYVE type zinc finger containing)
- Pla2g5 (phospholipase A2, group V)
- Rab20 (RAB20, member RAS oncogene family)
- Rab34 (RAB34, member RAS oncogene family)
- Rab39a (RAB39A, member RAS oncogene family)
- Rab7 (RAB7, member RAS oncogene family)
- Rab7b (RAB7B, member RAS oncogene family)
- Spg11 (SPG11, spatacsin vesicle trafficking associated)
- Syt7 (synaptotagmin VII)
- Tmem175 (transmembrane protein 175)
